Gene list: cellular response to DNA damage stimulus (GO:0006974)
Species: Caenorhabditis elegans
Database: WormEnrichr library GO Biological Process 2018
Set type: genes annotated to a Gene Ontology biological process

Genes (79):
dot-1.1, hus-1, rad-51, smrc-1, trr-1, ced-9, mrt-2, dot-1.2, dxbp-1, brc-1, him-6, hpr-9, zyg-8, D1053.2, xpa-1, prmt-5, chk-2, polk-1, F44B9.8, gen-1, uba-1, eel-1, lig-4, clk-2, ctf-4,
rfc-3, nse-4, brd-1, rfc-2, ZK1127.4, mus-101, sir-2.1, cku-70, rcq-5, let-363, dvc-1, hpr-17, fan-1, rfc-4, ubc-12, cep-1, exo-3, msh-6, K02F3.12, xpf-1, atl-1, rps-3, tim-1, hsr-9, abl-1,
smg-1, dot-1.3, hda-4, rpa-1, snfc-5, tank-1, smk-1, daf-16, chkr-2, mnat-1, ubc-1, ubr-5, nth-1, hrpk-1, fcd-2, atm-1, wrn-1, cku-80, crn-1, dot-1.4, evl-14, dot-1.5, uri-1, gei-17, ubc-19,
his-68, F21D5.5, gtf-2H1, lem-3
